decreased tidal volume
Rattus norvegicus, Rat Genome Database, Mammalian Phenotype annotations

less than the normal volume of air inspired or expired during each normal respiratory cycle

Identifier: MP:0005586
Synonyms: reduced tidal volume
Parent terms: is a abnormal tidal volume

Genes whose perturbation gives this phenotype (1):
- Tardbp (TAR DNA binding protein): PMID:27793099
